Organism: Homo sapiens
Source: Harmonizome dataset GeneRIF Biological Term Annotations
Set type: biological term
Association: gene-biological term associations from literature-supported statements describing functions of genes
Measurement: association by literature curation

Genes (7):
XRN2, MET, F2, AFP, NEWENTRY, CCL4, CPSF3

Set: dcp
